# Cerebral_cortex (part 4 of 6)

Organism: Homo sapiens
Source: Enrichr library Jensen TISSUES
Set type: genes or proteins expressed in a tissue or cell type
Resource: http://tissues.jensenlab.org/

Genes, continued:
FSCB, CCT7, IL25, FBXO25, CDH3, TMPRSS5, CCR2, PPM1K, NUP54, PALLD, RPUSD3, PDHA1, STX18, NAB2, POFUT4, WASHC2A, SOAT2, DUSP22, ST6GALNAC6, DSCAM, STAC2, TMEM139, TMED9, CALR, CCDC25,
TMEFF2, ANKS4B, VPS50, PTGER4, ROBO2, GPHN, TSN, KATNB1, COL10A1, ECPAS, LRP10, HAND2, SIRT6, PSG4, ADAMTS6, COXFA4L2, GPIHBP1, TMEM132E-DT, ICE2, NOSTRIN, PRODH, CDH24, IRAK2, CCN1, SIGLEC8,
TSTD1, SAR1A, FSIP2, MIMS1, ELAVL2, DPP7, ARPP21, HSP90B1, DPH6, TTC7A, TPD52L3, APBB1, CAMK2G, TUSC2, SDC4, KCNIP1, SYCE1, OLIG3, SPOCD1, LDHA, SLC71A1, GPATCH3, SERPINB6, PPP5C, POLR2H,
TUBA1C, NPS, CIMAP1B, LACTB, CPSF2, BOD1, TMEM266, AGK, LRRTM3, C1orf122, AP4S1, E9PJI5, SRSF12, ROCK2, NBEA, AJM1, SGPP1, EFNB2, MCM4, TMEM170B, MAGEA8, KLF5, PROKR2, CAPN6, CAPRIN1,
LRWD1, LCP1, KIF20B, USP25, RTL4, DAAM2, CDH13, SNX2, ZNF699, HECA, DNASE1L2, PPP6R2, RPP38, RPN2, CD101, BDKRB2, TTLL1, PARP9, KDSR, TMEM168, SLC2A14, DPP9, HPN, ZNF677, GCC1,
IFIT1, PHF12, DCAF17, POLK, CDX4, FAM81A, SPIN2B, CEBPZOS, IL6R, FKBP9, ELMO3, TMEM167B, GPR84, TAOK1, SUMF2, HARS1, SPTLC1, PRSS50, PITPNA, NFYB, FGD6, RHCG, PTP4A1, HNRNPU, RBM45,
HDAC7, HEATR3, IFT54, GOLGA6L6, CCDC32, SMAD2, CHI3L2, ZNF211, DPM2, PLXNB1, ETS1, KLF11, GPR139, ATAD1, GPRASP1, DNAJC7, VSTM5, PET100, HNF1A, FNBP1L, DUSP7, SAR1B, BAG1, FBL, PFN2,
ZCCHC10, GCFC2, DAO, SPOCK2, BFAR, PRKCQ, ILRUN, C11orf58, EXOC3L4, GEMIN2, BICDL2, SUPT20H, ELOF1, HINT2, PLAGL2, CAP2, TGFB2, IFNAR1, SALL2, CORT, KIF5B, TBXAS1, PHKB, ZNF446, SH2D1B,
LRRC14, NEIL2, DARS1, MIEN1, SRRM2, WDR75, KDM5D, MRPL11, MMGT1, EVC, CELF4, TMEM69, EID2B, MTMR14, HMOX1, PABPC1L2A, UXS1, HEBP2, NPLOC4, NCF2, RPS4Y2, KRT32, ZKSCAN4, KLHL31, DHRS7B,
RASA2, AGBL2, LBR, JAKMIP2, EVI2A, CYB5B, NDFIP2, PRDX4, SLITRK5, IMMP1L, ODAD1, CDH6, TAFA1, PADI2, ASF1A, GLCE, CCDC83, CHRFAM7A, VCP, CEP41, JAML, EME1, GSPT2, DUSP3, SH3PXD2B,
LINC02908, PIK3C3, NF2, UCP2, PRPS1, IGSF6, COPRS, RICTOR, LPAR3, IKBIP, LIPN, LOC100128374, ATP1A3, BLTP3A, INTS13, PPP2CB, TIMD4, USP46, SORL1, TMSB15A, CD151, KPTN, SIAH3, UBE2T, FAM3A,
LMTK2, SIGLECL1, USP43, ANKRD44, RNASEH2C, DNAJC27, CHD6, ZKSCAN7, LAIR1, TM7SF3, EIF3E, PREX1, CCDC121, FGB, PHF5A, CD4, TMEM80, NR3C2, GIMAP2, C1orf94, CLDN2, CTSA, FGFBP3, GABRA1, ZNF20,
NGDN, CHIA, ZNF664, CARS1, ZNF665, CLIC2, PAX4, H1-10, CYTH1, INSIG2, CSRP1, CABP1, RPP25L, MEIS2, NEK7, ADAM28, YEATS4, C1orf185, NSMCE2, ASRGL1, ZNHIT6, GPATCH1, CCNL1, P2RX2, BCL9L,
NFKBIB, RTRAF, P2RY6, NSUN5, ST3GAL1, FBXL4, KIAA0930, ATP11AUN, ADAMTS15, PLP1, FAM216B, TENT5A, LETMD1, EIF1B, LIN54, RAPGEFL1, ZNF550, ASTN2, EXTL3, MRPL17, IL1RAP, PJA1, EFCAB11, LHPP, ART3,
MIIP, ZNF527, MT1F, EMSY, NIPAL3, PELI1, CPQ, AKAP4, DLAT, HIP1R, CFC1, C2CD3, MTG1, KIAA1217, PI4K2B, SENP7, NUDT12, TAF1, LRRK2, UGCG, DNAAF10, BOK, PGK2, CALML3, GCNT3,
PCDHB7, FOSL1, BAX, TRPS1, STOX1, ZNF574, KIF3C, PEG10, PTPRB, FAM194C, VN1R2, SNTB2, GJB6, PKD2, DNAH7, C11orf24, GUK1, TNFSF15, SP8, FBXO16, LAMA5, PIGP, HACE1, PCDHB4, MBTPS2,
OTUD1, ZC3H13, NDUFA2, RELL1, RSPH1, EXTL2, CPLX1, EPN2, MCTS1, HDLBP, RRP15, FOXRED1, MRPL38, WNK2, SDC3, CDK2AP2, ZFP36, CHUK, HERC2, IFT25, PRTG, CHN1, ST6GALNAC1, GRIN2C, RPS27L,
SLFN14, TXN, FKTN, ZNF300, MRPS30, MBD1, ACOT6, ZNF721, HKDC1, Q6ZRL6, TRAFD1, MT-ATP6, FAM161B, CCDC120, SRPX2, SIGLEC10, GNG3, LL0XNC01-19D8, DUSP10, CEP152, GP9, MRPL9, ZNF35, RIMS3, MYO18A,
MKRN2, NDUFB10, RTN4RL2, RNF126, MYLIP, DHRS13, RGPD1, FANK1, RIF1, CCDC141, RESP18, EEIG2, EXOSC10, CKMT1B, SLC25A37, SIN3B, TP53I11, SLC35F3, HMGCR, GNG7, YK019, CHERP, H2AC7, COA5, INO80D,
RBBP8NL, LDAF1, GSC2, C9orf43, MT1G, SDR9C7, BCAT1, DCPS, RGS19, SCGB1D2, P2RY4, SNX29, GMIP, SMPD1, SIK1, CRB3, ARHGEF35, CDKL5, MRPS22, Q6ZRK0, SLC36A2, SLC1A3, TPT1, ANKRD28, LPXN,
RBM18, ENTPD6, HOMER3, RNASEH2A, SLC2A6, IPO4, COQ7, EAF2, ZNHIT1, SMIM20, NT5C3A, ASPA, FHL5, ASXL2, ZBTB48, MYC, CYCS, SNAI3, CDIP1, PPP1R7, PARVA, CDRT15, TAF7L, UBE2R2, PIK3AP1,
GSG1L2, OR6P1, GRXCR1, BCL2L10, C6orf89, RAB1B, SH3TC1, RAB23, USP15, GPR146, BSCL2, TMEM161B, TTBK1, RB1CC1, MAST2, SLC25A21, KLC4, THAP8, PARL, THOC2, NPIPB7, SLC27A4, DNAJC11, MAPKAP1, HSPH1,
DNAJC22, NBL1, BAIAP2, CRIP3, BRIX1, ALG10, UFC1, LCN12, BMF, AADACL4, CBLL1, EIF2S2, C17orf67, NEU4, ULBP2, NRP1, ASXL3, SCARF1, FAT3, ZNF525, MAP9, C16orf86, ESPN, GTF2H2C, MANSC4,
ZNF565, ASCC2, CST1, THBD, GOLGA6C, SBK2, PHACTR1, RGPD4, TRIM41, STX3, TEX15, SH3BGRL3, NAGK, GIMAP8, ZNF28, TRAF1, ZNF777, YQ037, CDIPT, MDH1, UBE2Z, BUB3, GDPD1, GSPT1, SPR,
DHRS7, EHMT1, DNAH9, ZBED3, SLC5A10, ATIC, CCAR2, DACT1, LOC729974, CSMD3, TUBA1B, VAMP7, CHST3, BCL2L13, EEPD1, SLC66A1, UNG, ZBTB8A, EIF5B, TOP6BL, DDX53, RUSC2, POLR3G, CNTN2, SPIN3,
ZNRF2, CFDP1, C9IZ59, SULT2A1, SLC4A9, GJC2, USP28, CEP83, KIAA0087, STX12, ST3GAL6, CLEC4D, ELF2, ZNF367, KIAA1671, IRF8, NT5C, ORC6, ELMO2, TBC1D26, TLDC2, TP53I3, C2CD4C, CAB39, PEAK3,
HPGDS, MTPAP, RTKN, TMEM63A, SLC9D1, ZDHHC23, CTBP1, ACBD3, BBS12, IRAG2, EGR1, CFL1, NFKB2, TONSL, TMEM98, BTG1, HEATR1, PSKH2, CCDC142, MAPKAPK5, KRTAP20-3, PRRC2C, CCDC181, CEP170B, LYPD5,
MRO, KLHL3, FER, APEX1, NFS1, C1orf220, ZBED5, MAP3K9, GDI1, OR4C5, DSN1, ADGRL2, CMKLR2, CRIP2, CD68, GALK2, SLC12A2, SERPINB13, KCNS2, DUS4L, LRRC74A, UTP25, SP6, FMR1NB, ZNF408,
PARM1, DEDD, SEC24C, METTL6, POLE3, CHCHD5, FCGBP, DUSP5, EFCAB12, NLGN4Y, L1CAM, PLAAT5, TDRP, NFYA, SLC13A4, LYAR, UGDH, RIN2, CCDC157, TMEM47, TMIE, PPAT, RHBDL2, RNF151, H2BC5,
TNR, COX7B, LRRC34, DLX3, SLC38A4, SFMBT1, SKIDA1, UTP14C, TIMP3, PTMA, LRR1, LMBRD2, HSPB1, ZNF433, MYL11, COLGALT1, RIOX2, ESR2, Q86VG7, ARHGEF25, ZNF343, FAM149A, HEXB, INTS6L, YBX2,
DUSP16, USP1, CCDC148, RFFL, LOC101059935, RFWD3, HTATSF1, BPGM, CNR2, SMARCAL1, KCNB1, TBCA, TMEM183A, CRPPA, MZT1, FBXL6, PMAIP1, ZNF70, POLR1A, ALG8, EMILIN2, DUSP15, RNF212, MINAR2, IL12B,
NBEAL1, CDC25C, GNAI2, SCLY, UMPS, TMPRSS11B, SNRPE, SGTB, EIF2AK3, LTBP4, AKNA, INPP5B, CDCP2, RANGRF, SYT3, EIF1AX, UBE2S, MYO1F, ACYP2, PCED1A, ANAPC7, EFL1, LRRC8A, TRAM1L1, TOX3,
TEAD2, NMUR2, C4BPB, CD99L2, XRN2, EPCIP, ME2, EML1, NECAP1, C1orf54, SLC6A17, RSPO2, TFB2M, FEM1C, RIMKLB, SLC22A25, DRAM2, H1-3, GTPBP4, SUSD4, LRRC18, CRELD1, HSBP1, IER2, CCL17,
TEFM, DGCR6, PRELID1, ENDOD1, SLC24A3, UBE2E3, KIRREL3, ANXA11, SIAE, MAPK6, PCSK1N, TLK2, ERN1, ZNF707, KIAA1549, EPS8, FOXD4L6, CALHM6, DOCK4, RAPGEF2, LYPLAL1, CYP4Z1, ZSCAN21, PRKCB, CCDC13,
TIMM9, ZC3HAV1L, EML2, PCSK2, AIFM3, PALS1, ACSS2, COX17, CIT, TMPRSS15, FKRP, COL16A1, TBC1D8B, ZNF16, DDX1, GCOM1, MYH8, RORA, L3MBTL1, MED19, MYOM3, KGD4, PMS2, ABTB3, IGSF3,
ERGIC2, RPS6KA3, SFXN3, COPS8, NPIPA1, TMEM171, FAAP20, CHGB, TBX22, SLC25A10, GRTP1, FOXJ3, PDE4A, CHIT1, DERA, SERP1, FPGS, BORCS6, MCFD2, SPTSSA, SMARCA2, FREM3, HCN3, CD58, CAPN3,
APOL3, KCNMB3, DEFB118, MYBPC1, SIRT4, NRF1, GAB2, ITM2A, CCDC88A, TRMT13, DMAP1, CACNG5, ESRP1, TNFRSF1A, KRT40, TC2N, DCDC2, UCN3, MX2, ATOSB, DENND5B, SLC35G1, TAMM41, ARL3, AGRP,
PLB1, FAT4, BLMH, DISP2, AMPH, ZFYVE27, ZNF184, UTP14A, GXYLT2, CCDC43, MNS1, CDKL2, SPACDR, DDA1, P2RY13, KLHDC2, PPIF, LTBP1, NELFCD, CPT2, COL8A1, CMTM3, TRIM23, CBX1, NDST1,
KHNYN, EFHC1, DHRS4L2, DIP2A, PUS10, SLC29A1, HMGA1, ZSWIM9, RIOK1, RASGEF1C, RAB21, SMURF1, NIBAN1, LHFPL3, SFI1, G6PC3, FOXN2, ASNS, AGAP3, ZC3HAV1, KBTBD6, OTOGL, ITGA6, AZGP1, SAP30,
MPL, BCAS1, COLCA1, ATAD3B, CYP2S1, IRF2, PPP2R1A, BCKDHA, SMAD1, C1R, ARL16, MDP1, NFASC, WDR17, COG1, POP5, TXNDC8, ENKD1, IL36A, COG6, YIPF1, NINJ2, AKT3, CLEC4G, UBAP1,
BAZ1B, PIK3C2A, PTK6, ARPC2, NCF1, PRKD3, JAK1, CLN8, MBIP, SLX1B, PRSS21, HPSE, RAB5B, WWC1, GRM5, RFC2, SNTA1, MACIR, CCR7, AKAP9, RBM6, ARMC1, SLC25A38, AK2, ESPNL,
LNPK, SEMA3A, DYNLL2, BRINP2, DNTTIP1, INSRR, P4HB, NSUN2, LHFPL6, CTU1, SNX4, SPTB, NRP2, MAFG, CPEB3, CHST6, DET1, ELOVL4, ABHD18, ABCD4, APOO, PLCD1, GMPPB, PKD1L1, SLC10A4,
GON4L, C1QTNF4, RLN3, SUCLG2, SMUG1, TTC38, SLC7A1, SLMAP, ELMO1, POFUT3, TNFRSF14, OSBP, SPMIP8, C10orf71, AQP11, EPB41L4A, BCO1, GSS, LRRC66, NKX3-2, PRRT3, HOXC8, BCORL1, TDRD10, SLC25A24,
KCNE4, ESCO1, PTBP1, IFT52, SSBP3, TRMT6, GRSF1, COXFA4L3, PFN4, HCFC2, ZRSR2P1, UBAC2, ANKRD42, LOC100996643, SLC27A6, MAGEH1, LYRM7, LINC02872, PCED1B, ODC1, THEMIS, ITPR2, PABPC5, OPA1, FAM53C,
NKAIN1, FBXW8, CYTIP, HMGB1, SEPTIN10, CHRM1, ZBTB11, RHEBL1, KRT74, ZNF174, IL40, TAF5, TTC23L, CRTAM, GTF2H3, HMGB2, TMEM151B, ACHE, MYCBP2, EMB, DDX59, PRKAG2, ANP32B, DYNC1I1, TOP1MT,
DNAJB1, CD2AP, TMEM59, RPS26, LMO2, POTEI, CRIPT, ZNF418, FCRL5, MTOR, SAXO6, TGFA, CCNG2, BET1L, MFSD11, NPHS1, MRGPRX2, E7ER63, TUSC3, CEP126, KDM7A, PDE10A, SNED1, PREP, BCAP31,
SYT1, C5orf63, SDCBP2, CKAP5, TSEN34, RGS6, KCNK9, HRH4, RPL31, PRM3, PWP1, ZNF567, PAPOLA, MTCP1, PCTP, CARMIL2, TMED2, ZNF641, SNRPD2, MYO1E, SCN4B, TRMO, APOBEC3G, ZFP2, NXPH2,
PPP1R12B, KLHDC4, POU3F3, SIX6, SFRP1, MYEOV, TSPAN3, CTC1, ERI1, CCSER2, HGS, TMEM218, RASSF3, ITGB8, PCYT2, PGLYRP4, FITM2, ANKLE2, FASTKD3, WIF1, RALB, RRP1B, ATXN7L3, PDCL, SCARA3,
OOEP, CYBB, ZNF655, KDELR2, FAM24A, VRK3, SACK1G, SETD3, B3GALNT1, VCAN, KLF2, CEP55, RBM39, WARS1, CD55, EXT1, SLC2A1, SETD6, CNTROB, SLC5A12, ASTL, AP3B1, IFRD2, EIF5, SLC4A7,
MALL, PIM2, RHOT2, ENPEP, IZUMO4, PLA2G12A, RUBCN, ELAVL3, SLC68A1, NPY, ZRANB3, CDC42SE2, MS4A7, SACM1L, STAT5B, BMAL1, ATXN10, RFT1, SOX21, SLCO6A1, INTS9, RNF25, SPAG16, SLK, LEPR,
LRIF1, PDE5A, CD81, VANGL2, TARM1, XPO5, D2HGDH, MCM6, PTCD2, RNF8, DGKQ, OR2T10, HMGCL, RRBP1, DHDDS, USP53, CRISPLD2, PACS1, ZNF511, GGNBP1, GPD1, COLEC10, C3AR1, TXNL4A, TP53INP2,
PSD3, ZSCAN30, IGF2BP3, THSD7A, MZT2B, BIN1, G5E9X9, KLC2, GABARAPL3, LRRC42, FAM135A, BLCAP, SLAIN1, CRELD2, DCHS1, SKP1, KPNA3, BAZ1A, ANKRD55, USP22, ALDH18A1, GAN, RPS6, ZMAT5, ERCC8,
ZNF382, PLBD2, CALHM3, NCOR2, ADAT3, PPP1R13L, RPL14, NDUFV3, XRN1, RORB, RNF216, TPP1, CRTAC1, MAPRE2, HSP90AA1, ATP4A, SPATA31J1, CYB5R2, TEX56P, NDP, ZXDA, TIAM1, PDGFRA, FNBP1, NDUFS4,
LINC01561, ZNF614, FMO5, PKIB, ARX, MRNIP, RUNX1T1, ZNF623, SMG5, U2SURP, MGAT2, CYP1A1, DDB1, SLC25A40, TECR, TBPL1, ACVR1C, NOTCH2NLA, YG018, TENM4, RBM46, SCD5, MTMR6, STARD13, CSGALNACT2,
CEP104, KLHL4, LANCL1, PLAC1, NPAT, ATP5PD, ISYNA1, CCDC134, NABP1, WDR54, PPP2R5D, OTOP3, ATP9A, TTPAL, SOX7, SBNO1, JOSD2, RAMP2, HNRNPA3, MTMR9, CIITA, MAP3K19, HUWE1, PIK3C2B, SGK2,
PLXDC1, TRPM6, ELMOD3, DTX3L, SCN3B, TRAPPC2L, HACL1, ZNF573, CCNE2, MFGE8, BTBD1, DDN, PLD1, DEFB125, HSD11B1, CDK5RAP1, ARL15, MYT1, NRG4, ENOX2, SYNE2, CAMKMT, HEXIM2, LIMD2, LCOR,
CASP8, ZYG11B, ASPHD1, TGM4, PIANP, SIM1, FASTKD5, KATNA1, FNTA, LRRTM4, CDK20, P2RY12, RNF115, CNST, ZNF264, ATG101, KLHDC1, HERC4, PLEKHA3, FECH, RPL18A, CA5B, TRMT1L, BBS4, NBPF11,
CDH7, SYTL5, PHF23, KCNMA1, NDUFB3, SNX16, PYY, GRIPAP1, NDUFA12, GNA15, TMEM214, NFIA, ACSBG2, PLA2G4F, GLMP, TMEM43, EHHADH, FNDC11, APOD, OVCH1, NRIP2, MRPS18C, MAP4K1, HCAR2, METTL17,
TSEN2, KCNC4, CTNNB1, LRRC56, TTC16, SLC22A16, ZNF620, ATP1A4, IFT20, HIC2, VPS18, GABRG2, ALKBH4, RBBP5, MALRD1, IL17RB, RPL10, BMPR2, APRT, BMI1, ELOA2, PTGR3, SPAG5, COX14, SLITRK1,
CACNB1, ZNF862, C1QTNF12, SH2B1, SLC6A11, LINC01565, DNAJB11, DDAH1, SERPING1, H1-4, KRTAP9-7, SETD9, MTHFS, SERPINA3, ATP5MC3, XXYLT1, PEBP1, PEPD, YY1, PBX4, SLC25A35, ANKRD50, C5, SMG6, C3orf70,
CFAP68, REX1BD, SDS, TSLIG3A, DSC1, NSMCE1, LARGE1, ELOA3P, GTSE1, CARNS1, ADAM9, CLK3, CLN3, DDX17, DLGAP5, FPR1, SEC16A, RPL37A, PTER, KLHL18, COX7C, MCF2, ITM2C, NCOA4, GJA1,
MAP1LC3B2, SLC25A39, GTF3C4, EPB41L4B, ZMYND10, TAGLN2, RCN2, CIB4, FAM234B, PRDM2, SLC47A2, ORMDL2, MAGI3, AGO2, SPG21, PPP3R2, RNF220, CXXC1, TSPYL1, KRABD1, TANGO6, RTP3, ANKRD62, PF4, TIMM17B,
RNPC3, P3H2, AGFG2, AGPAT3, NSMF, WDR7, EIF3M, ETFB, DPPA4, KCNA6, MYCN, TPRN, GAD1, SLC35F5, MBOAT2, CPLANE1, POLB, SLC16A3, RAB3IL1, CDC6, TMEM35B, GPR12, ABCA12, LOC100132247, AGAP1,
RAD51, NFX1, ZFP14, CFAP54, ZDHHC11B, RIOK2, ZFP82, FAM120B, EXOSC8, FAM199X, MEF2B, ADAR, PCDHGC4, PLD5, COG3, THSD7B, TNNI3K, ALDH2, NPNT, HEBP1, METRNL, SLPI, MYOT, ADTRP, SLC25A2,
CLDN4, P4HA2, PLEKHM3, HTRA3, PALM3, ABHD11, LINC02694, DEPP1, FAHD2B, TGIF2LY, SPANXB1, ZNF275, SAMD15, RAD21, ZDHHC11, MYH15, SIPA1L1, TF, RNASEK-C17orf49, COMMD6, OR5L2, TNFRSF6B, TMEM52, DDX56, METTL25,
FZD4, TBC1D32, ASL, NUBP1, CLDN3, PALS2, VNN3P, PORCN, PRR30, ANGEL2, KRT38, MCM2, SDHAF4, MOGS, RNF149, CPNE5, FBXL2, PCNX4, ZFAND6, PDE2A, ZNF799, EWSR1, MTBP, APLP2, EXOSC7,
HNRNPK, GLIS3, SUPT4H1, A4D251, TNPO1, HDDC3, MTERF1, WASF3, LYSMD2, TCEAL1, PIAS2, EXOC5, SNRNP70, PCDHB14, ZNF785, PIWIL4, DYNLT2B, SHF, LGALS4, MAGT1, SESN3, LURAP1, RREB1, IFT74, CDR2L,
NDUFA5, NDRG1, STPG1, ANKRD13C-DT, TTK, REPIN1, SZRD1, FAM163B, A4GNT, ZNF619, HERC6, ACD, RNF166, DENND5A, LSAMP, AARS2, GASK1B, TSPAN9, SYDE1, NOTCH1, ZBTB21, GSTT1, SHARPIN, AATF, ETFDH,
ZBED11, LMOD1, PALM, BRD9, CTSW, NFAM1, PSAPL1, PRRT4, CES5A, GAL, GSTP1, VDAC3, SLC15A5, CHAC2, RIPK1, MMAB, MRPL20, DDX52, FBXL14, STAG1, FNDC3B, TNC, HSF1, CYP2C9, TANC1,
LIPE, ABCA9, SLC35A4, ZMYM3, SPC25, CRADD, SETMAR, GNG11, VEGFA, CTIF, PRKX, PTP4A3, GJD2, ABL2, NDUFB9, SERINC3, USP11, ZNF329, DCAF15, EFHC2, INSM2, COX5B, MED4, AK3, SPOCK1,
TMEM106B, LDLRAD2, FXYD7, R3HDM1, SCARB1, COL6A2, SFN, CAMK1D, UQCC3, RAG2, S100A8, UNC80, AASS, TTBK2, RCHY1, POLDIP3, RAP1GAP, C3orf62, RPL6, KY, PDE4DIP, THOC6, SIAH2, RNF217, COA6,
LYSMD1, ARHGAP32, NELL2, CEP112, MLEC, NALCN, DKFZP666M039, CYSLTR2, LINC01588, HAL, GATB, ZNF436, ARRDC2, CACYBP, MACO1, OR51E1, KCTD6, F2Z352, TTLL13, IKBKE, SATB1, HINT3, ABTB2, CCDC59, CCL23,
YJU2, ZNF57, CALB2, TAS1R1, SLC52A1, WSB2, C15orf62, LIX1, FDXR, PPID, CGREF1, ENO3, KCNH8, GNPNAT1, TECPR1, IL6, CCNL2, LMBR1, SP2, LRRC49, GPR78, MYH7, STEAP3, TNFRSF17, TNS2,
SWAP70, TRO, ENTPD2, HCFC1R1, NPSR1, RPE65, ATG4A, FTL, UBOX5, NDUFA9, CINP, LY6G5B, CILP, GALNT9, ENAH, PRAG1, ATP5MF, IRF4, ZBTB26, KCTD10, ZNF474, TMEM253, SEPTIN5, PLEKHG1, CHST7,
HECW1, TNPO2, ZNF461, MOS, RPL10A, WNT8A, CACNA2D3, AAR2, CACNA1E, HSD17B11, SYNJ2BP, RHOU, GRIK2, NMB, EIF3H, XKR3, DDX54, MATCAP1, TNFAIP6, WSCD2, IWS1, ZNRF1, DSCR8, EIF4E, H2BC9,
TRIM67, SRPRA, FRG2C, GJD3, SLC10A2, SCG2, ADM, MRPS34, EBP, ENPP1, SLC2A4, GNRH1, ZNF292, GIT1, THAP2, SDR42E1, LMNTD2, SRBD1, B3GALT5-AS1, RASA4, C16orf54, FBXW11, MTRES1, POGLUT1, SNCA,
LIPC, GFRA3, GIGYF1, PAFAH2, CCDC175, MAGI1, LRRC7, NUP62CL, TMEM186, CCL3, BCAT2, NDUFV1, MRPL28, HHLA2, IL12A, CRNKL1, PPP4C, PTGS2, PIGQ, TUBE1, SHC2, PSMB5, ACTRT2, GNAO1, STK32A,
VPS25, SPSB1, PIP4P1, FER1L6, TFF1, IFIT3, CANT1, EPN3, GPRIN3, SQSTM1, ZNF133, SNIP1, SAXO2, DAW1, ITGB5, TMEM222, ST8SIA1, BAG2, SEC62, LRRC47, KDM4B, C1orf35, FAM221B, MVK, KITLG,
PACSIN1, TIPARP, NOS3, OBP2A, FAM229B, BDP1, TK1, ZNF783, B5MCZ7, VAV2, CAMK4, CXCR5, ANGPTL6, FCGR1A, SCOC, TAGLN3, CIROZ, INTS4, CTSF, RNF41, TUBD1, RBM5, MAN2A1, MRPS14, ZBTB18,
DUS2, COQ9, MIX23, TRAF3IP2, ARHGAP29, PPP4R2, CD53, EPS8L3, DPM1, GEM, AMZ1, MOB3A, TEX261, DENND4C, OFD1, TRAPPC8, PRRG1, TAF6, LGSN, HCST, RANBP10, CORO1C, COG2, NPEPPS, GCKR,
PRMT2IP, MICALL1, CARD14, MS4A3, NTAQ1, MRPL13, GDF5, QARS, NRIP3, GPR150, ZMAT1, HLCS, KLF13, PEX13, TBC1D25, TEX35, XPC, TMEM51, CLEC2A, UBA2, ZMYND11, NUDT10, AFDN, TBC1D15, FKBP1A,
ANAPC11, QKI, TBC1D9B, NFKB1, PHACTR3, USP32, ATG2A, AURKB, WWOX, STEAP1, CCDC63, IVD, HNRNPH1, RPL5, NR2F6, SPSB3, BLM, SNX33, NUP50, VPS35, RMI2, NTMT1, DEFB121, NCOA3, FBXO46,
SPATS2L, TIGD6, WDR62, CCDC70, TCEA1, ADAM19, JPH2, FGF2, KIF12, ADAMTS7, PLEK, AKAIN1, ASB2, DCLK3, PLCG2, RELL2, SFMBT2, CCNE1, FAM13B, MATR3, ZNF541, HOXC11, ECHS1, CCDC89, SLC6A6,
SPTY2D1, CLEC18C, HOXD1, ACTR3C, PXT1, PNKP, GATM, TSPAN17, ACSF2, AP2A2, MIA3, RPE, UQCC5, NOP58, BRWD1, LFNG, TMED6, GCNT1, C1GALT1, DIO2, EPHA3, FADD, NOP14, NUDT9, SARAF,
PPP3CA, SERINC4, ANKRD31, REC114, ZNF630, PPIL6, FLT1, HS1BP3, MYO9B, BOLA3, ZSCAN31, CCNK, SUGP2, CAPS, TTR, SULT1C4, XAGE5, PTPN20, OR11H4, CCL2, PNMA8B, ZNF658, B5MC12, PRICKLE1, ADRA1D,
LCAT, ZFP62, ANTXR1, SGSM1, FAM24B, DSTYK, MARCKS, SLC25A33, DYNLT3, ABHD1, SPAG17, TTLL9, OTOF, PPP1R1A, BHLHE41, TMEM106C, RECQL5, SEPHS2, RBMX2, H3-4, STEEP1, EME2, CDH9, XPO6, CLRN2,
ZNF354A, THAP4, BBS7, NARF, TXNDC15, UBXN1, HPSE2, GALNT8, ESRRA, TUBA4A, B4GALT6, NAV2, TMED10, IL36B, OR5T3, KAAG1, GPR26, AKNAD1, HAUS2, RPS19, ANKRD13D, HBS1L, EFCAB8, CCT6B, PHKG1,
PPP1R16B, SLC35E4, POP1, CNTN1, KIF13A, PPDPFL, WDFY2, MAP3K21, CNIH1, TNNT1, GSTCD, HS3ST1, ZNF182, ALAS1, ILKAP, TBCB, HHIPL1, PSMC1, RAMP1, NANOS1, SEC23A, EIF2S3B, PCNA, NOC4L, FAM110A,
ADD1, SERINC5, KLHL7, ZG16, CREB3L1, JAG2, WLS, POLR3GL, VPS13A, POC1B, TRIR, ZBTB44, PAFAH1B2, DUSP28, LAMB3, ARL4D, SLC6A8, COL28A1, ST3GAL3, CPNE2, ZNF280B, XKR9, DENND2B, TRPC7, DRD2,
CHSY1, ADAMTS20, LRP5, GMPS, TGFB1, DSG3, LY6G6D, PARK7, DPYSL2, GMCL1, CXCL16, CD163L1, COL1A2, FKBP5, TCF4, EYA1, GP1BA, CYLC1, SKIL, PIK3R2, PGPEP1L, RCAN1, ATF6, WRAP73, SLC11A2,
SSH3, NONO, VRK2, RCBTB2, VWC2, UBE2D1, FAF2, TSLIG3B, WTIP, CHTF18, NTPCR, TGFB3, HTT, FCER2, TTC39C, TRDMT1, UBA1, TNRC6A, CBLN2, DIAPH3, BCO2, BTBD10, RIIAD1, NLRC5, HAVCR2,
DOCK1, RILPL2, COL20A1, CDK5R2, VGLL1, CLCN7, ERICH6B, FAM171A1, CHMP4B, WASHC5, PLXNA4, SHC3, RUNDC3B, ACVRL1, KRT14, MFSD6L, FUCA2, ABL1, DMXL2, PDCD4, NPL, SLC35F2, RAET1E, ISM2, XBP1,
MSX1, BANK1, OSBPL8, CYP26B1, SOWAHC, ABHD6, FAM120AOS, AP3M1, WDR97, RBM43, SETD5, PGRMC1, MSANTD3-TMEFF1, DDX3X, B3GALT1, EPCAM, NDUFA6, CD274, LRRC1, DPH1, NOP53, SLC16A8, GOLGA3, HDIP1, SPATA6L,
NGRN, ADAMTS12, DGKA, MATK, SNX12, EYA4, PROSER3, RSRC2, SSC4D, TUBGCP2, ADPRH, CALCRL, LRRN3, FNDC3A, GPR37, PER3, SOCS7, SLC9B2, NNAT, VPS16, DEFB108B, ZNF7, AP5M1, CAMK1G, TUT4,
SACK1C, ST20, INHBA, HES5, TMPRSS11D, XYLT1, CREBL2, XRCC3, HTR4, EXOSC1, EPN1, BTN1A1, ATF7IP2, DDX39A, DRC9, OR4K1, LAX1, WDR91, PHEX, MCRIP2, UBC, CHTOP, PHKA2, PSPH, NGB,
PRKAR2B, CDAN1, PRIMPOL, GYS1, HIF1AN, WDHD1, PDZD8, YU007, C6orf163, CENPM, FAM8A1, PLPP3, ABCD3, PCDHB2, IQSEC1, CDKN1A, RFTN1, UTP11, RRM2, GOLPH3L, METAP1, GPR27, C5AR2, CCDC7, PUM2,
MAPK13, SCARB2, LRBA, PLCXD2, PRDM6, ZNF385A, CWF19L2, KRTCAP3, UBTF, FBXO7, FLVCR1, CFAP300, SLC9A9, HDAC11, TGFBI, ZNF708, SDHA, CHRM2, ZNF219, ACBD6, EPHA2, FGFRL1, SHFL, ZRSR2, TMEM192,
OTOR, CPSF1, NAP1L4, ZNF335, ANAPC13, PPP2R2A, SCN8A, WFDC3, ARHGEF39, IP6K2, KLHL23, TTLL7, ZSCAN1, CUL9, NCAPD2, ARL10, RBM17, NPHP1, IL18R1, RASL11A, SGCA, PSTK, C1QTNF9B, CRYZ, PNPLA2,
NSUN4, FBXL19, FRMPD2, PTPRO, GPR156, METTL16, CRTC3, DIMT1, ZACN, ZNF48, LTO1, ANP32A, SLC15A2, RGS12, CPT1A, LGR4, TNKS, PIPOX, NUDC, PDPN, CCKBR, TMIGD2, MORN3, LPCAT1, ARMCX1,
TOGARAM2, PTPN13, SPTLC3, CENPQ, ZFYVE28, FGF13, DDX60L, DNAH1, E7EPV4, CNOT10, ATP5PO, ANKRD33B, CCSAP, HIGD2B, PIR, SLC25A23, CCNB1, CBX4, TMT1B, ARAP2, ZNF221, GYG1, RABAC1, TIMM8A, DNAH14,
NOXA1, MAP3K13, CRLF3, GPR17, ABCD1, ADPRHL1, SORCS3, CHD1, SASH3, HARS2, GUCA1B, SPRY4, MTIF2, SACK1B, CLTB, GOPC, EGR3, NAALAD2, CCT2, AP1AR, TM2D3, AKAP8L, ADSS2, DGLUCY, OTULIN,
CENPO, APP, DRAP1, ZNF223, GAS2, WASH4P, BBX, RAB39B, EPHB1, ANKRD18A, SLC17A6, PIK3CG, GAS2L2, CDH20, LPCAT4, ACTA1, GK5, VMA22, GTF3C3, RPS6KB2, DDX6, TERB1, C1orf21, GADL1, IGIP,
ASPRV1, PRPS2, KIF9, TMEM87A, MT1H, CFH, TMC1, F12, KRT10, SAMHD1, ADORA2B, HMG20A, INSYN1, CELF5, AGTR1, EPHA7, GAGE13, TGM5, NLGN4X, CCDC22, TCL1B, GALNT13, GLRX3, EVI5, MYL5,
AARD, MTA3, TRIO, LAMA2, TAAR1, DEFB114, XRCC1, KPNA5, GM2A, LYZL6, MTR, BHLHE40, FBXO42, CTTNBP2, FMO2, CSNK1G2, PDPR, GEMIN4, USP34, ACTL9, GPC1, ACTL6B, NID1, POLH, TBX5,
ARVCF, SEMG2, GASK1A, IGSF9, STXBP2, HOMER2, CCDC110, CPSF4L, PCOLCE2, NUP88, TDRD12, C22orf46P, Q5VXX5, KCNAB1, RNF32-DT, NR4A1, QTGAL, ITGB1BP1, SLC41A1, DYNC2I2, FHOD1, AEBP1, UNK, OR6K3, LOC400891
